# positive regulation of lipase activity (GO:0060193)

Organism: Homo sapiens
Source: miEAA, GO Annotations indirect mature

microRNAs (169):
hsa-miR-1-3p, hsa-miR-101-3p, hsa-miR-106a-5p, hsa-miR-106b-5p, hsa-miR-1184, hsa-miR-122-5p, hsa-miR-1227-5p, hsa-miR-1233-5p, hsa-miR-124-3p, hsa-miR-1252-3p, hsa-miR-125a-3p, hsa-miR-128-1-5p, hsa-miR-128-2-5p, hsa-miR-1304-3p, hsa-miR-133a-5p, hsa-miR-133b, hsa-miR-1343-3p, hsa-miR-138-5p, hsa-miR-142-5p, hsa-miR-146a-5p, hsa-miR-146b-5p, hsa-miR-155-5p, hsa-miR-17-5p, hsa-miR-185-5p, hsa-miR-1914-5p,
hsa-miR-200b-3p, hsa-miR-200b-5p, hsa-miR-200c-3p, hsa-miR-2054, hsa-miR-20a-5p, hsa-miR-20b-5p, hsa-miR-2110, hsa-miR-218-5p, hsa-miR-221-3p, hsa-miR-2278, hsa-miR-24-3p, hsa-miR-2467-3p, hsa-miR-302a-3p, hsa-miR-302b-3p, hsa-miR-302c-3p, hsa-miR-302d-3p, hsa-miR-302e, hsa-miR-3074-5p, hsa-miR-31-3p, hsa-miR-31-5p, hsa-miR-3121-5p, hsa-miR-3124-3p, hsa-miR-3150a-3p, hsa-miR-3183, hsa-miR-3187-3p,
hsa-miR-320c, hsa-miR-331-5p, hsa-miR-340-5p, hsa-miR-3609, hsa-miR-3613-3p, hsa-miR-3646, hsa-miR-3650, hsa-miR-3678-3p, hsa-miR-372-3p, hsa-miR-373-3p, hsa-miR-375-3p, hsa-miR-378g, hsa-miR-3934-5p, hsa-miR-3936, hsa-miR-3974, hsa-miR-4260, hsa-miR-4271, hsa-miR-4284, hsa-miR-4418, hsa-miR-4437, hsa-miR-4446-3p, hsa-miR-4456, hsa-miR-450a-2-3p, hsa-miR-4517, hsa-miR-4519,
hsa-miR-4520-2-3p, hsa-miR-4520-3p, hsa-miR-4529-5p, hsa-miR-455-3p, hsa-miR-4640-5p, hsa-miR-4674, hsa-miR-4675, hsa-miR-4677-3p, hsa-miR-4687-3p, hsa-miR-4721, hsa-miR-4722-5p, hsa-miR-4723-3p, hsa-miR-4725-3p, hsa-miR-4725-5p, hsa-miR-4726-5p, hsa-miR-4741, hsa-miR-4747-5p, hsa-miR-4753-5p, hsa-miR-4779, hsa-miR-4796-3p, hsa-miR-483-3p, hsa-miR-483-5p, hsa-miR-490-3p, hsa-miR-493-3p, hsa-miR-493-5p,
hsa-miR-501-5p, hsa-miR-504-3p, hsa-miR-504-5p, hsa-miR-509-3-5p, hsa-miR-509-5p, hsa-miR-512-3p, hsa-miR-5196-5p, hsa-miR-519d-3p, hsa-miR-520a-3p, hsa-miR-520b-3p, hsa-miR-520c-3p, hsa-miR-520d-3p, hsa-miR-520e-3p, hsa-miR-526b-3p, hsa-miR-541-3p, hsa-miR-548ac, hsa-miR-548ah-5p, hsa-miR-548bb-3p, hsa-miR-548d-3p, hsa-miR-548h-3p, hsa-miR-548z, hsa-miR-5572, hsa-miR-5583-3p, hsa-miR-5590-3p, hsa-miR-568,
hsa-miR-577, hsa-miR-591, hsa-miR-592, hsa-miR-597-5p, hsa-miR-607, hsa-miR-6131, hsa-miR-6499-3p, hsa-miR-6508-3p, hsa-miR-6509-5p, hsa-miR-654-5p, hsa-miR-6733-3p, hsa-miR-6742-3p, hsa-miR-6762-5p, hsa-miR-6763-5p, hsa-miR-6768-3p, hsa-miR-6769a-5p, hsa-miR-6769b-3p, hsa-miR-6769b-5p, hsa-miR-6778-5p, hsa-miR-6780b-5p, hsa-miR-6783-3p, hsa-miR-6800-3p, hsa-miR-6807-5p, hsa-miR-6808-3p, hsa-miR-6810-5p,
hsa-miR-6816-3p, hsa-miR-6818-5p, hsa-miR-6845-5p, hsa-miR-6847-5p, hsa-miR-6852-5p, hsa-miR-6857-5p, hsa-miR-6867-5p, hsa-miR-6877-5p, hsa-miR-6881-5p, hsa-miR-6890-3p, hsa-miR-7110-3p, hsa-miR-7152-5p, hsa-miR-7156-3p, hsa-miR-764, hsa-miR-7973, hsa-miR-7978, hsa-miR-92a-2-5p, hsa-miR-93-5p, hsa-miR-939-3p
